Pan troglodytes: curated Gene Ontology annotations (part 5 of 7)
Source: UniProt-GOA
Evidence codes: EXP inferred from experiment; IDA direct assay; IPI physical interaction; ISS sequence or structural similarity; NAS non-traceable author statement; ND no data

feeding behavior (biological process, GO:0007631)
- HTR2C: involved in, ISS

flagellated sperm motility (biological process, GO:0030317)
- G2HGU0: involved in, ISS
- DRC7 (Dynein regulatory complex subunit 7): involved in, ISS

forebrain regionalization (biological process, GO:0021871)
- LHX1: involved in, ISS

fructose 1,6-bisphosphate metabolic process (biological process, GO:0030388)
- ALDOC: involved in, ISS

ganglioside biosynthetic process (biological process, GO:0001574)
- ST3GAL2: involved in, ISS
- ST3GAL1: involved in, ISS

gastrulation with mouth forming second (biological process, GO:0001702)
- LHX1: involved in, ISS

glial cell migration (biological process, GO:0008347)
- TGFB2: involved in, ISS

gliogenesis (biological process, GO:0042063)
- NDUFS2: involved in, ISS

globoside biosynthetic process (biological process, GO:0001576)
- ST3GAL2: involved in, ISS

glucose homeostasis (biological process, GO:0042593)
- BGLAP: involved in, ISS
- MBD5 (Methyl-CpG-binding domain protein 5): involved in, ISS

glucosylceramide catabolic process (biological process, GO:0006680)
- GBA1: involved in, ISS

glutamate metabolic process (biological process, GO:0006536)
- GOT1: involved in, ISS

glutamate receptor signaling pathway (biological process, GO:0007215)
- GRIN2A: involved in, ISS

glutathione metabolic process (biological process, GO:0006749)
- SOD1: involved in, ISS

glyceraldehyde-3-phosphate biosynthetic process (biological process, GO:0046166)
- TPI1: involved in, ISS

glycerol biosynthetic process (biological process, GO:0006114)
- GOT1: involved in, ISS

glycolipid biosynthetic process (biological process, GO:0009247)
- ST3GAL6: involved in, ISS
- GBA1: involved in, ISS

glycolytic process (biological process, GO:0006096)
- ALDOA: involved in, ISS

glycoprotein biosynthetic process (biological process, GO:0009101)
- FUT1: involved in, ISS
- FUT2: involved in, ISS
- ST3GAL6: involved in, ISS

glycosaminoglycan biosynthetic process (biological process, GO:0006024)
- b4Gal-T7: involved in, ISS

glycosphingolipid biosynthetic process (biological process, GO:0006688)
- FUT9: involved in, ISS
- FUT6: involved in, ISS
- ST8SIA5: involved in, ISS
- FUT4: involved in, ISS

gonad development (biological process, GO:0008406)
- NR0B1: involved in, ISS

granulocyte chemotaxis (biological process, GO:0071621)
- ANXA1: involved in, ISS
- CCL3: involved in, ISS

growth factor dependent regulation of skeletal muscle satellite cell proliferation (biological process, GO:0014843)
- FGF2: involved in, ISS

growth plate cartilage chondrocyte growth (biological process, GO:0003430)
- SOX9: involved in, ISS

guanine salvage (biological process, GO:0006178)
- HPRT1: involved in, ISS

hair follicle development (biological process, GO:0001942)
- TGFB2: involved in, ISS
- SOX9: involved in, ISS

hair follicle morphogenesis (biological process, GO:0031069)
- KRT17: involved in, ISS

head development (biological process, GO:0060322)
- LHX1: involved in, ISS

heart contraction (biological process, GO:0060047)
- SOD1: involved in, ISS

heart development (biological process, GO:0007507)
- TGFB2: involved in, ISS
- TGFBR1: involved in, ISS
- NTRK3 (NT-3 growth factor receptor): involved in, ISS

heart formation (biological process, GO:0060914)
- EMP2: involved in, ISS

heart morphogenesis (biological process, GO:0003007)
- TGFB2: involved in, ISS

heart valve development (biological process, GO:0003170)
- SOX9: involved in, ISS

heart valve morphogenesis (biological process, GO:0003179)
- SOX9: involved in, ISS

hematopoietic progenitor cell differentiation (biological process, GO:0002244)
- TGFB1: involved in, ISS

hematopoietic stem cell differentiation (biological process, GO:0060218)
- MEOX1: involved in, ISS

hematopoietic stem cell proliferation (biological process, GO:0071425)
- ANG: involved in, ISS

heme biosynthetic process (biological process, GO:0006783)
- FECH: involved in, ISS

hemopoiesis (biological process, GO:0030097)
- FLCN: involved in, ISS

heparan sulfate proteoglycan biosynthetic process (biological process, GO:0015012)
- XYLT1: involved in, ISS
- XYLT2: involved in, ISS

high-density lipoprotein particle assembly (biological process, GO:0034380)
- APOE: involved in, ISS

homophilic cell-cell adhesion (biological process, GO:0007156)
- PCDHB6: involved in, ISS
- PCDHA7: involved in, ISS
- CDH17: involved in, ISS

hormone biosynthetic process (biological process, GO:0042446)
- CYP17A1: involved in, ISS

hormone catabolic process (biological process, GO:0042447)
- ACE: involved in, ISS

hormone metabolic process (biological process, GO:0042445)
- ACE: involved in, ISS

host-mediated modulation of intestinal microbiota composition (biological process, GO:0048874)
- NOD2: involved in, ISS

host-mediated suppression of viral transcription (biological process, GO:0043922)
- CCL3: involved in, ISS in interaction with taxon 11676

humoral immune response mediated by circulating immunoglobulin (biological process, GO:0002455)
- CD81: involved in, ISS

hyaloid vascular plexus regression (biological process, GO:1990384)
- DRD2: involved in, ISS

hyaluronan catabolic process (biological process, GO:0030214)
- TGFB1: involved in, ISS

hydrogen peroxide biosynthetic process (biological process, GO:0050665)
- SOD1: involved in, ISS

hypoxanthine salvage (biological process, GO:0043103)
- HPRT1: involved in, ISS

immature B cell differentiation (biological process, GO:0002327)
- FNIP1: involved in, ISS

immune response-activating cell surface receptor signaling pathway (biological process, GO:0002429)
- NCR3: involved in, ISS

immunological synapse formation (biological process, GO:0001771)
- CD81: involved in, ISS

in utero embryonic development (biological process, GO:0001701)
- FLCN: involved in, ISS

inflammatory response (biological process, GO:0006954)
- ANXA1: involved in, ISS
- CCL3: involved in, ISS

inflammatory response to antigenic stimulus (biological process, GO:0002437)
- HMGB2: involved in, ISS

inhibitory synapse assembly (biological process, GO:1904862)
- LGI2 (Leucine-rich repeat LGI family member 2): involved in, ISS

innate immune response (biological process, GO:0045087)
- DEFB118: involved in, ISS
- IFI6: involved in, ISS
- NOD2: involved in, ISS
- DEFB1: involved in, ISS

inner dynein arm assembly (biological process, GO:0036159)
- DNAAF4: involved in, ISS

inner ear development (biological process, GO:0048839)
- MSX1: involved in, ISS

interleukin-10-mediated signaling pathway (biological process, GO:0140105)
- IL10: involved in, ISS

interleukin-15-mediated signaling pathway (biological process, GO:0035723)
- IL2RB: involved in, ISS

interleukin-2-mediated signaling pathway (biological process, GO:0038110)
- IL2RB: involved in, ISS

intermediate filament organization (biological process, GO:0045109)
- VIM: involved in, ISS

intermediate filament polymerization (biological process, GO:0045107)
- KRT5: involved in, ISS

intermediate-density lipoprotein particle clearance (biological process, GO:0071831)
- APOE: involved in, ISS

intermembrane lipid transfer (biological process, GO:0120009)
- GLTP: involved in, ISS

intestinal absorption (biological process, GO:0050892)
- LEP: involved in, ISS

intestinal epithelial structure maintenance (biological process, GO:0060729)
- SOX9: involved in, ISS

intestinal stem cell homeostasis (biological process, GO:0036335)
- NOD2: involved in, ISS

intracellular calcium ion homeostasis (biological process, GO:0006874)
- CCL3: involved in, ISS

intracellular cholesterol transport (biological process, GO:0032367)
- NPC2: involved in, ISS

intracellular copper ion homeostasis (biological process, GO:0006878)
- APP: involved in, ISS

intracellular iron ion homeostasis (biological process, GO:0006879)
- MYC: involved in, ISS
- SOD1: involved in, ISS

intracellular monoatomic ion homeostasis (biological process, GO:0006873)
- RHAG: involved in, ISS
- RHCG: involved in, ISS

intracellular pH elevation (biological process, GO:0051454)
- CFTR: involved in, ISS

intracellular protein localization (biological process, GO:0008104)
- NR0B1: involved in, ISS
- ALS2: involved in, ISS

intracellular receptor signaling pathway (biological process, GO:0030522)
- AR: involved in, ISS

intracellular signal transduction (biological process, GO:0035556)
- MAPK14: involved in, ISS PMID:7914033; involved in, ISS
- TGFBR1: involved in, ISS
- FLCN: involved in, ISS

intrinsic apoptotic signaling pathway (biological process, GO:0097193)
- IFI6: involved in, ISS

intrinsic apoptotic signaling pathway by p53 class mediator (biological process, GO:0072332)
- DDX5: involved in, ISS

intrinsic apoptotic signaling pathway in response to DNA damage (biological process, GO:0008630)
- FNIP2: involved in, ISS

ionotropic glutamate receptor signaling pathway (biological process, GO:0035235)
- APP: involved in, ISS

keratinocyte differentiation (biological process, GO:0030216)
- ASAH1: involved in, ISS

kidney development (biological process, GO:0001822)
- ACE: involved in, ISS
- LHX1: involved in, ISS

killing of cells of another organism (biological process, GO:0031640)
- DEFB118: involved in, ISS; involved in, ISS in interaction with taxon 83333

lateral motor column neuron migration (biological process, GO:0097477)
- LHX1: involved in, ISS

layer formation in cerebral cortex (biological process, GO:0021819)
- ADGRG1: involved in, ISS

learning or memory (biological process, GO:0007611)
- BGLAP: involved in, ISS

left/right pattern formation (biological process, GO:0060972)
- MEGF8: involved in, ISS (happens during embryo development)

leptin-mediated signaling pathway (biological process, GO:0033210)
- LEP: involved in, ISS

leukocyte chemotaxis (biological process, GO:0030595)
- PPIA: involved in, ISS

leukocyte tethering or rolling (biological process, GO:0050901)
- SELL: involved in, ISS

lipoprotein biosynthetic process (biological process, GO:0042158)
- APOE: involved in, ISS

lipoxygenase pathway (biological process, GO:0019372)
- GPX1: involved in, ISS

locomotory behavior (biological process, GO:0007626)
- SOD1: involved in, ISS
- ALS2: involved in, ISS
- APP: involved in, ISS

low-density lipoprotein particle receptor catabolic process (biological process, GO:0032802)
- PCSK9: involved in, ISS

lymph node development (biological process, GO:0048535)
- FADD: involved in, ISS
- RIPK3: involved in, ISS

lymphocyte chemotaxis (biological process, GO:0048247)
- CCL3: involved in, ISS

lymphocyte migration into lymph node (biological process, GO:0097022)
- FUT4: involved in, ISS

lysosome organization (biological process, GO:0007040)
- GBA1: involved in, ISS

mRNA splicing, via spliceosome (biological process, GO:0000398)
- DHX16: involved in, ISS

mRNA stabilization (biological process, GO:0048255)
- VIP (Glucagon / GIP / secretin / VIP family domain-containing protein): involved in, ISS

mRNA transcription by RNA polymerase II (biological process, GO:0042789)
- C5AR1: involved in, ISS

macrophage chemotaxis (biological process, GO:0048246)
- CCL3: involved in, ISS

macrophage fusion (biological process, GO:0034238)
- CD81: involved in, ISS

maintenance of blood vessel diameter homeostasis by renin-angiotensin (biological process, GO:0002034)
- AGTR1: involved in, ISS

maintenance of epithelial cell apical/basal polarity (biological process, GO:0045199)
- CRB2: involved in, ISS (occurs in germinal neuroepithelium)

male germ-line sex determination (biological process, GO:0019100)
- SOX9: involved in, ISS

male gonad development (biological process, GO:0008584)
- NR0B1: involved in, ISS

male meiosis I (biological process, GO:0007141)
- ZSCAN21 (Zinc finger and SCAN domain-containing protein 21): involved in, ISS

male meiotic nuclear division (biological process, GO:0007140)
- ASZ1: involved in, ISS

mannose to fructose-6-phosphate catabolic process (biological process, GO:0061611)
- MPI: involved in, ISS

marginal zone B cell differentiation (biological process, GO:0002315)
- MFNG: involved in, ISS

mast cell activation (biological process, GO:0045576)
- MRGPRX2: involved in, ISS

mast cell degranulation (biological process, GO:0043303)
- MRGPRX2: involved in, ISS

mating behavior (biological process, GO:0007617)
- APP: involved in, ISS

meiotic spindle organization (biological process, GO:0000212)
- MOS: involved in, ISS (happens during female meiosis II)

melanin biosynthetic process (biological process, GO:0042438)
- ASIP: involved in, ISS

melanosome organization (biological process, GO:0032438)
- APOE: involved in, ISS

melatonin biosynthetic process (biological process, GO:0030187)
- AANAT: involved in, ISS

membrane hyperpolarization (biological process, GO:0060081)
- CFTR: involved in, ISS

membrane protein ectodomain proteolysis (biological process, GO:0006509)
- RBMX: involved in, ISS

membrane protein proteolysis (biological process, GO:0033619)
- NAPSA: involved in, ISS

membrane raft assembly (biological process, GO:0001765)
- EMP2: involved in, ISS

mesenchymal cell differentiation (biological process, GO:0048762)
- TGFBR1: involved in, ISS

mesenchyme migration (biological process, GO:0090131)
- ACTC1: involved in, ISS

mesoderm formation (biological process, GO:0001707)
- CRB2: involved in, ISS

mesonephric duct morphogenesis (biological process, GO:0072180)
- GPC3: involved in, ISS

metanephric nephron tubule formation (biological process, GO:0072289)
- SOX9: involved in, ISS

methylglyoxal biosynthetic process (biological process, GO:0019242)
- TPI1: involved in, ISS

miRNA transcription (biological process, GO:0061614)
- DDX5: involved in, ISS

microtubule bundle formation (biological process, GO:0001578)
- CDK5RAP2: involved in, ISS

microtubule cytoskeleton organization (biological process, GO:0000226)
- TUBA1B: involved in, ISS
- CDK5RAP2: involved in, ISS
- MAPT: involved in, ISS

microtubule organizing center organization (biological process, GO:0031023)
- CDK5RAP2: involved in, ISS

middle ear morphogenesis (biological process, GO:0042474)
- GSC (Homeobox protein goosecoid): involved in, ISS

mitochondrial electron transport, NADH to ubiquinone (biological process, GO:0006120)
- MT-ND3: involved in, ISS
- NDUFS2: involved in, ISS
- NDUFS8: involved in, ISS
- NDUFS3: involved in, ISS
- NDUFS7: involved in, ISS
- NDUFV1: involved in, ISS
- MT-ND2: involved in, ISS
- NDUFS1: involved in, ISS
- MT-ND6: involved in, ISS
- MT-ND1: involved in, ISS
- MT-ND4: involved in, ISS
- MT-ND5: involved in, ISS
- NDUFV2: involved in, ISS

mitochondrial fission (biological process, GO:0000266)
- DNM1L: involved in, ISS

mitochondrial outer membrane permeabilization (biological process, GO:0097345)
- BLOC1S2: involved in, ISS PMID:18188704

mitochondrial respiratory chain complex I assembly (biological process, GO:0032981)
- NDUFS2: involved in, ISS
- NDUFA6: involved in, ISS
- NDUFS8: involved in, ISS
- NDUFS3: involved in, ISS
- NDUFS7: involved in, ISS
- NDUFS4: involved in, ISS
- NDUFS5: involved in, ISS
- MT-ND2: involved in, ISS
- NDUFS1: involved in, ISS
- MT-ND6: involved in, ISS
- MT-ND1: involved in, ISS
- MT-ND4: involved in, ISS
- MT-ND5: involved in, ISS
- NDUFAF1: involved in, ISS

mitochondrial tRNA 3'-end processing (biological process, GO:1990180)
- ELAC2: involved in, ISS

mitochondrion organization (biological process, GO:0007005)
- CAV2: involved in, ISS

mitotic G2 DNA damage checkpoint signaling (biological process, GO:0007095)
- TRIM39: involved in, ISS

mitotic recombination (biological process, GO:0006312)
- ERCC1: involved in, ISS

monocyte chemotaxis (biological process, GO:0002548)
- ANXA1: involved in, ISS
- CCL3: involved in, ISS

morphogenesis of a branching epithelium (biological process, GO:0061138)
- SOX9: involved in, ISS

motor neuron axon guidance (biological process, GO:0008045)
- LHX1: involved in, ISS

multicellular organismal-level water homeostasis (biological process, GO:0050891)
- CFTR: involved in, ISS

muscle cell cellular homeostasis (biological process, GO:0046716)
- SOD1: involved in, ISS

muscle cell differentiation (biological process, GO:0042692)
- DUSP29: involved in, ISS

myelination (biological process, GO:0042552)
- ZNF24: involved in, ISS

myeloid cell homeostasis (biological process, GO:0002262)
- SOD1: involved in, ISS

myoblast differentiation (biological process, GO:0045445)
- DDX5: involved in, ISS
- RB1: involved in, ISS

myoblast fusion involved in skeletal muscle regeneration (biological process, GO:0014905)
- CD81: involved in, ISS

myoblast migration (biological process, GO:0051451)
- ROCK1: involved in, ISS

myoblast migration involved in skeletal muscle regeneration (biological process, GO:0014839)
- MSTN: involved in, ISS

natural killer cell activation (biological process, GO:0030101)
- NCR3: involved in, ISS

natural killer cell proliferation (biological process, GO:0001787)
- EMP2: involved in, ISS

necroptotic process (biological process, GO:0070266)
- RIPK3: involved in, ISS
- RIPK1: involved in, ISS
- MLKL (Mixed lineage kinase domain-like protein): involved in, ISS

necroptotic signaling pathway (biological process, GO:0097527)
- TNF (Tumor necrosis factor): involved in, ISS
- RIPK1: involved in, ISS

negative regulation of B cell proliferation (biological process, GO:0030889)
- IL10: involved in, ISS

negative regulation of CD8-positive, alpha-beta T cell activation (biological process, GO:2001186)
- LIRa: involved in, ISS

negative regulation of D-glucose import across plasma membrane (biological process, GO:0046325)
- LEP: involved in, ISS

negative regulation of DNA-templated transcription (biological process, GO:0045892)
- LHX1: involved in, ISS
- SOX9: involved in, ISS
- PML: involved in, ISS
- NR0B1: involved in, ISS
- NDUFA13: involved in, ISS
- MSX2: involved in, ISS
- TGFB1: involved in, ISS
- TWIST1 (Twist-related protein 1): involved in, ISS

negative regulation of ERK1 and ERK2 cascade (biological process, GO:0070373)
- DUSP29: involved in, ISS
- FLCN: involved in, ISS

negative regulation of Fas signaling pathway (biological process, GO:1902045)
- TMBIM1: involved in, ISS

negative regulation of GTPase activity (biological process, GO:0034260)
- RCC2 (Protein RCC2): involved in, ISS (has input UniProtKB:P63001; happens during substrate adhesion-dependent cell spreading; has input UniProtKB:P62331; happens during substrate adhesion-dependent cell spreading)

negative regulation of Rho protein signal transduction (biological process, GO:0035024)
- FLCN: involved in, ISS

negative regulation of T cell activation via T cell receptor contact with antigen bound to MHC molecule on antigen presenting cell (biological process, GO:2001189)
- LIRa: involved in, ISS

negative regulation of T cell mediated cytotoxicity (biological process, GO:0001915)
- KLRC1: involved in, ISS
- KLRD1: involved in, ISS
- LIRa: involved in, ISS

negative regulation of T cell proliferation (biological process, GO:0042130)
- LIRa: involved in, ISS

negative regulation of T-helper 2 cell differentiation (biological process, GO:0045629)
- ANXA1: involved in, ISS

negative regulation of TOR signaling (biological process, GO:0032007)
- FNIP1: involved in, ISS
- FLCN: involved in, ISS

negative regulation of Wnt protein secretion (biological process, GO:0061358)
- OPRM1: involved in, ISS

negative regulation of activation-induced cell death of T cells (biological process, GO:0070236)
- FADD: involved in, ISS

negative regulation of adenylate cyclase-activating G protein-coupled receptor signaling pathway (biological process, GO:0106072)
- ASIP: involved in, ISS

negative regulation of alpha-beta T cell activation (biological process, GO:0046636)
- LIRa: involved in, ISS

negative regulation of amyloid fibril formation (biological process, GO:1905907)
- APOE: involved in, ISS

negative regulation of amyloid precursor protein biosynthetic process (biological process, GO:0042985)
- ITM2B: involved in, ISS

negative regulation of amyloid-beta formation (biological process, GO:1902430)
- RTN1: involved in, ISS

negative regulation of angiogenesis (biological process, GO:0016525)
- PML: involved in, ISS

negative regulation of apoptotic process (biological process, GO:0043066)
- DSTYK: involved in, ISS
- MYC: involved in, ISS
- ANG: involved in, ISS
- SOX9: involved in, ISS
- IFI6: involved in, ISS
- IFIT3: involved in, ISS
- ZNF16: involved in, ISS

negative regulation of appetite (biological process, GO:0032099)
- LEP: involved in, ISS

negative regulation of appetite by leptin-mediated signaling pathway (biological process, GO:0038108)
- LEP: involved in, ISS

negative regulation of autophagy (biological process, GO:0010507)
- LEP: involved in, ISS

negative regulation of axonogenesis (biological process, GO:0050771)
- LRP4: involved in, ISS
- GDI1: involved in, ISS

negative regulation of biomineral tissue development (biological process, GO:0070168)
- SOX9: involved in, ISS

negative regulation of blood vessel endothelial cell migration (biological process, GO:0043537)
- TGFB1: involved in, ISS

negative regulation of bone development (biological process, GO:1903011)
- BGLAP: involved in, ISS

negative regulation of bone mineralization (biological process, GO:0030502)
- AHSG: involved in, ISS

negative regulation of calcium ion transport (biological process, GO:0051926)
- LIRa: involved in, ISS

negative regulation of canonical NF-kappaB signal transduction (biological process, GO:0043124)
- TRIM39: involved in, ISS

negative regulation of canonical Wnt signaling pathway (biological process, GO:0090090)
- SOX9: involved in, ISS

negative regulation of cell adhesion (biological process, GO:0007162)
- DEFB118: involved in, ISS

negative regulation of cell cycle (biological process, GO:0045786)
- LIRa: involved in, ISS
- TGFB1: involved in, ISS

negative regulation of cell division (biological process, GO:0051782)
- MYC: involved in, ISS

negative regulation of cell growth (biological process, GO:0030308)
- TGFB2: involved in, ISS
- PML: involved in, ISS
- TGFB1: involved in, ISS

negative regulation of cell population proliferation (biological process, GO:0008285)
- TES: involved in, ISS
- TGFB2: involved in, ISS
- C2AH2orf40: involved in, ISS (occurs in brain ependyma; occurs in choroid plexus; occurs in neuroepithelial stem cell) PMID:21349154
- TGFB3: involved in, ISS
- IFIT3: involved in, ISS
- ADGRG1: involved in, ISS
- TGFB1: involved in, ISS

negative regulation of cell proliferation involved in kidney development (biological process, GO:1901723)
- FLCN: involved in, ISS

negative regulation of cell-cell adhesion mediated by cadherin (biological process, GO:2000048)
- TGFB1: involved in, ISS

negative regulation of centriole replication (biological process, GO:0046600)
- BRCA1: involved in, NAS PMID:12214252
- CDK5RAP2: involved in, ISS

negative regulation of chondrocyte differentiation (biological process, GO:0032331)
- SOX9: involved in, ISS

negative regulation of chondrocyte proliferation (biological process, GO:1902731)
- BMPR1B: involved in, ISS

negative regulation of complement activation, alternative pathway (biological process, GO:0045957)
- CR1: involved in, ISS

negative regulation of complement activation, classical pathway (biological process, GO:0045959)
- CR1: involved in, ISS

negative regulation of cytokine production (biological process, GO:0001818)
- PPP1R11: involved in, ISS

negative regulation of cytokine production involved in immune response (biological process, GO:0002719)
- LIRa: involved in, ISS
- IL10: involved in, ISS

negative regulation of cytosolic calcium ion concentration (biological process, GO:0051481)
- OPRM1: involved in, ISS

negative regulation of dendritic cell apoptotic process (biological process, GO:2000669)
- LIRa: involved in, ISS

negative regulation of dendritic cell differentiation (biological process, GO:2001199)
- LIRa: involved in, ISS

negative regulation of endocytosis (biological process, GO:0045806)
- LIRa: involved in, ISS

negative regulation of endothelial cell migration (biological process, GO:0010596)
- SP100: involved in, ISS

negative regulation of endothelial cell proliferation (biological process, GO:0001937)
- CAV2: involved in, ISS

negative regulation of eosinophil extravasation (biological process, GO:2000420)
- PTGER4: involved in, ISS

negative regulation of epithelial cell proliferation (biological process, GO:0050680)
- TGFB2: involved in, ISS
- SOX9: involved in, ISS
- TGFB1: involved in, ISS

negative regulation of exocytosis (biological process, GO:0045920)
- IL1RAPL1: involved in, ISS
- ANXA1: involved in, ISS

negative regulation of extrinsic apoptotic signaling pathway (biological process, GO:2001237)
- AR: acts upstream of, ISS

negative regulation of extrinsic apoptotic signaling pathway in absence of ligand (biological process, GO:2001240)
- IFI6: involved in, ISS

negative regulation of extrinsic apoptotic signaling pathway via death domain receptors (biological process, GO:1902042)
- TMBIM1: involved in, ISS

negative regulation of fat cell differentiation (biological process, GO:0045599)
- TGFB1: involved in, ISS

negative regulation of fatty acid biosynthetic process (biological process, GO:0045717)
- BRCA1: involved in, ISS

negative regulation of fatty acid oxidation (biological process, GO:0046322)
- SOX9: involved in, ISS

negative regulation of ferroptosis (biological process, GO:0110076)
- ADGRG1: involved in, ISS

negative regulation of fibroblast proliferation (biological process, GO:0048147)
- b4Gal-T7: involved in, ISS

negative regulation of focal adhesion assembly (biological process, GO:0051895)
- RCC2: involved in, ISS

negative regulation of gene expression (biological process, GO:0010629)
- HMGB2: involved in, ISS
- MSX1: acts upstream of, ISS
- CCL3: involved in, ISS
- TGFB1: involved in, ISS

negative regulation of hyaluronan biosynthetic process (biological process, GO:1900126)
- TGFB1: involved in, ISS

negative regulation of immune response (biological process, GO:0050777)
- MC5R: involved in, ISS

negative regulation of immune system process (biological process, GO:0002683)
- SOX9: involved in, ISS

negative regulation of inflammatory response (biological process, GO:0050728)
- PTGER4: involved in, ISS
- IL10: involved in, ISS

negative regulation of integrin activation (biological process, GO:0033624)
- PTGER4: involved in, ISS

negative regulation of interferon-beta production (biological process, GO:0032688)
- LIRa: involved in, ISS

negative regulation of interleukin-10 production (biological process, GO:0032693)
- LIRa: involved in, ISS

negative regulation of interleukin-12 production (biological process, GO:0032695)
- LIRa: involved in, ISS

negative regulation of interleukin-6 production (biological process, GO:0032715)
- IL10: involved in, ISS

negative regulation of intracellular steroid hormone receptor signaling pathway (biological process, GO:0033144)
- NR0B1: involved in, ISS

negative regulation of lipopolysaccharide-mediated signaling pathway (biological process, GO:0031665)
- DEFB118: involved in, ISS
- NFKBIL1: involved in, ISS

negative regulation of mRNA splicing, via spliceosome (biological process, GO:0048025)
- RBMX: involved in, ISS

negative regulation of macrophage cytokine production (biological process, GO:0010936)
- TGFB2: involved in, ISS
- TGFB3: involved in, ISS
- TGFB1: involved in, ISS

negative regulation of mammary gland epithelial cell proliferation (biological process, GO:0033600)
- BRCA2: involved in, ISS

negative regulation of membrane protein ectodomain proteolysis (biological process, GO:0051045)
- IL10: involved in, ISS

negative regulation of metaphase/anaphase transition of meiotic cell cycle (biological process, GO:1902103)
- MOS: involved in, ISS (happens during female meiosis II)

negative regulation of mitochondrial depolarization (biological process, GO:0051902)
- IFI6: involved in, ISS

negative regulation of monocyte differentiation (biological process, GO:0045656)
- MYC: involved in, ISS

negative regulation of mononuclear cell proliferation (biological process, GO:0032945)
- LIRa: involved in, ISS

negative regulation of myoblast differentiation (biological process, GO:0045662)
- SOX9: involved in, ISS
- TGFB1: involved in, ISS

negative regulation of myoblast proliferation (biological process, GO:2000818)
- MSTN: involved in, ISS

negative regulation of natural killer cell mediated cytotoxicity (biological process, GO:0045953)
- KLRC1: involved in, ISS
- KLRD1: involved in, ISS
- LIRa: involved in, ISS

negative regulation of neuron apoptotic process (biological process, GO:0043524)
- SOD1: involved in, ISS
- PPARGC1A: involved in, ISS

negative regulation of neuron migration (biological process, GO:2001223)
- ADGRG1: involved in, ISS

negative regulation of nitric oxide biosynthetic process (biological process, GO:0045019)
- OPRM1: involved in, ISS

negative regulation of odontoblast differentiation (biological process, GO:1901330)
- MSX1: involved in, ISS

negative regulation of ossification (biological process, GO:0030279)
- SOX9: involved in, ISS

negative regulation of osteoblast differentiation (biological process, GO:0045668)
- SOX9: involved in, ISS

negative regulation of osteoclast development (biological process, GO:2001205)
- LIRa: involved in, ISS

negative regulation of osteoclast differentiation (biological process, GO:0045671)
- CCL3: involved in, ISS

negative regulation of oxidative stress-induced intrinsic apoptotic signaling pathway (biological process, GO:1902176)
- PPIA: involved in, ISS

negative regulation of phosphatidylinositol 3-kinase/protein kinase B signal transduction (biological process, GO:0051898)
- FLCN: involved in, ISS

negative regulation of photoreceptor cell differentiation (biological process, GO:0046533)
- SOX9: involved in, ISS

negative regulation of proteasomal ubiquitin-dependent protein catabolic process (biological process, GO:0032435)
- TRIM39: involved in, ISS

negative regulation of protein K48-linked ubiquitination (biological process, GO:0061944)
- PPIA: involved in, ISS

negative regulation of protein export from nucleus (biological process, GO:0046826)
- SP100: involved in, ISS

negative regulation of protein kinase activity (biological process, GO:0006469)
- PPIA: involved in, ISS
- RB1: involved in, ISS

negative regulation of protein localization to plasma membrane (biological process, GO:1903077)
- TMBIM1: involved in, ISS

negative regulation of protein phosphorylation (biological process, GO:0001933)
- PPIA: involved in, ISS
